Organism: Homo sapiens
Source: Enrichr library Virus-Host PPI P-HIPSTer 2020
Set type: human proteins that interact, or are predicted to interact, with a virus or viral protein
Resource: http://phipster.org/

Genes (137):
A8MT79, ABI3, ABL1, ABL2, ARHGAP12, ARHGAP27, ARHGAP9, ARHGEF12, ARHGEF4, ATM, B2M, BAG3, BAIAP2L1, BAIAP2L2, BCAR1, BIN1, BRCA1, BTK, CACNB2, CACNB3, CASK, CD8A, CDK2, CRK, CRKL,
CSK, CSNK2A1, CTNNB1, CTTN, DLG1, DLG2, DLG3, DOCK1, DOCK2, DOCK3, DOCK4, DOCK5, DST, EFS, EGFR, EPS8L2, EPS8L3, EZR, FGR, FN1, FRK, FYB1, FYN, GRAPL, GRB2,
GSK3B, HCK, HCLS1, HLA-DMA, HLA-DRB1, HSP90AA1, HSP90AB1, HSPA5, ITGA4, KIR3DS1, LCK, LILRB1, LILRB2, LYN, MACF1, MAP3K9, MIA2, MIA3, MNMIP1, MPP4, MPP7, MSN, NCF4, NCK1, NCK2,
NEBL, OSTF1, OTOR, PACSIN3, PALS1, PALS2, PIK3R1, PIK3R2, PLCG1, PLCG2, PLEC, PPP1R13B, Q66K37, RASA1, RIMBP2, RIMBP3, RIMBP3B, RPL21, SFN, SH3BP4, SH3D19, SH3GL2, SH3GLB1, SH3GLB2, SH3KBP1,
SH3RF1, SH3RF2, SH3RF3, SH3YL1, SLA2, SORBS1, SORBS2, SORBS3, SPTA1, SPTAN1, SRC, STAC2, STAC3, STAM, STAT1, STAT3, TAPBP, TARS1, TDRD1, TJP1, TJP2, TNK1, TNK2, TRIB3, TTN,
UBC, VAV1, VAV2, VAV3, VCAM1, YES1, YWHAB, YWHAE, YWHAG, YWHAH, YWHAQ, YWHAZ

Gene list: Human alphaherpesvirus 2 envelope glycoprotein E (gene: US8)
